Organism: Homo sapiens
Source: miEAA, miRPathDB Reactome mature

microRNAs (1):
hsa-miR-4780

microRNA set: Cation-coupled Chloride cotransporters
